Organism: Candidozyma auris
Source: Gene Ontology annotations
Aspect: biological process
Evidence codes: IEA electronic annotation

Genes annotated directly (1):
- B9J08_003034: acts upstream of or within, IEA

GO term: meiotic spindle assembly
The aggregation, arrangement and bonding together of a set of components to form the spindle that contributes to the process of meiosis.
Identifier: GO:0090306
Synonyms: spindle assembly involved in meiosis
Parent terms: is a meiotic spindle organization; is a spindle assembly; part of meiotic chromosome segregation
Child terms with annotated genes: meiotic spindle formation (spindle phase two) (1)
